Organism: Homo sapiens
Source: ChEA3 tissue library, pancreas
Content: genes co-expressed with the factor in samples of this tissue

Co-expressed genes (300):
ZIC2, DLX2, TRIP13, POLQ, CDCA7L, HASPIN, EXO1, CENPI, MELK, SLC35F2, BUB1B, KIF23, SHCBP1, SPAG5, RAD54B, SPDL1, ECT2, DTL, NCAPH, ORC1, TICRR, TYMS, PCOLCE2, NEMP1, ANLN,
BUB1, CIP2A, OSR2, KNL1, ERCC6L, CDC25A, MCM10, RACGAP1, CIT, SMC4, BLM, TPX2, DSCC1, DLX1, NDC80, NCAPD3, NCAPG, DDIAS, KIF4A, PRKDC, FAM81A, CHEK1, MTHFD1, PRC1, HOXB7,
KIF2C, CDCA7, CKAP2L, CDC7, NCAPG2, DEPDC1, TOPBP1, HJURP, ATAD2, PLK4, MSH2, KIF11, BIRC5, RAD54L, HELLS, ARHGAP11A, CKAP5, KIF14, PLK1, CDCA4, MCM8, GINS1, STIL, DLX4, NUP155,
CCNA2, GBX2, FANCI, DNMT1, MCM4, ATIC, AUNIP, UTP14A, E2F7, TMPO, KIF15, SMC2, CDCA5, LRFN1, NUSAP1, CKAP2, CABYR, FBXO5, SNX18P7, RUMY1, WDHD1, KIF18A, AURKA, CCNE1, OTX1,
KIF24, NSUN2, TTK, DKC1, FIGNL1, PPAT, DSN1, DHFR, LIN9, DEPDC7, PRAME, RUMY4, MCM3, DNA2, CSPG5, CDC45, SGO2, CENPA, CENPO, ANAPC1, ALYREF, PARPBP, DIAPH3, MCM2, MRE11,
WDR75, EME1, NDC1, TRERF1, CTPS1, CD109, ETV5, RAD51, E2F8, ESPL1, RNASEH2A, LMNB2, ADORA2B, GRHPR, TIMELESS, RAD18, RUMY2, ACOT7, NCAPD2, KNTC1, CENPH, CDCA8, CLSPN, UHRF1, DLGAP5,
NOLC1, EPOP, PRMT3, USP28, KIFC1, RUVBL1, KPNB1, CDK1, CDCA2, DBF4, SBK3, CEP55, BRCA2, CDC20, TEX15, ZWILCH, PRIM2, KIF22, LRPPRC, SGO1, DUXAP8, MYBL1, CBL, MCTS2, GEN1,
GPSM2, RFWD3, KIF20A, PSRC1, CYB5B, HEATR1, ASPM, BCL2L12, SIX1, PA2G4, FAM53A, RP11-381E24.4, ZNF887P, FAM86JP, CCT5, MCM6, MYBL2, HSF2BP, MRGBP, ENTR1, DHX33, C5orf34, GART, MRPL12, EZH2,
USP39, CENPF, CSTF2, TOP2A, C1QL4, CDC25B, NF2, RGS20, MTFR2, UCK2, SLC7A5P1, NEK2, TRAIP, DLK2, CCNF, POGLUT3, TCFL5, TWNK, MKI67, GNL3LP1, CDC6, POLR1E, RP3-468K18.6, GTSE1, MCOLN2,
LYAR, WNT10B, INCENP, PTPN14, RRP1B, PFAS, DNAAF5, LMNB1, NUCLEOLIN, GMPS, P2RX5, NOC3L, HMMR, RFC5, RAET1K, TEX19, MTHFD1L, CCT3, LAS1L, TAF4B, EPB41L2, KREMEN2, PRRT4, KNSTRN, INTS13,
MICB, SACK1D, CHORDC1, PAICS, PRMT5, CHEK2, USP1, ANP32E, NUP107, U2AF2, UTP20, PIMREG, CBX3, MRPL37, RFC4, BNIP3P11, PRIM1, XPO1, SPC24, TSSK5P, KPNA2, PNPT1, POFUT1, CHAF1A, ZMYM1,
ATP8B3, MCIDAS, MYBBP1A, IMMT, CEP72, MND1, ARHGAP29, GEMIN4, CCT4, POLR1B, RPA1, FOXK2, CCNE2, EMD, CYP4F22, ODF2, CCNB1, CENPN, HENMT1, SMS, SATB2, WDR76, TEDC2, CRIM1, NOP58

Transcription factor: ZIC5 (Zic family zinc finger 5)
